# HM13

Organism: Homo sapiens
Source: miEAA, miRTarBase mature

microRNAs (57):
hsa-miR-23a-5p, hsa-miR-1972, hsa-miR-3652, hsa-miR-378a-5p, hsa-miR-3940-5p, hsa-miR-4650-5p, hsa-miR-4772-3p, hsa-miR-1193, hsa-miR-6781-3p, hsa-miR-6821-3p, hsa-miR-24-3p, hsa-miR-18a-3p, hsa-miR-6727-3p, hsa-miR-3116, hsa-miR-122-5p, hsa-miR-2682-3p, hsa-miR-1290, hsa-miR-744-5p, hsa-miR-15a-3p, hsa-miR-4485-5p, hsa-miR-635, hsa-miR-6774-5p, hsa-miR-1247-3p, hsa-miR-6807-5p, hsa-miR-1976,
hsa-miR-4722-3p, hsa-miR-6790-3p, hsa-miR-660-3p, hsa-miR-1304-3p, hsa-miR-6778-3p, hsa-miR-324-3p, hsa-miR-6872-3p, hsa-miR-6843-3p, hsa-miR-6747-3p, hsa-miR-6848-3p, hsa-miR-3159, hsa-miR-6839-3p, hsa-miR-16-5p, hsa-miR-8057, hsa-miR-760, hsa-miR-149-5p, hsa-miR-2392, hsa-miR-6890-3p, hsa-miR-4746-3p, hsa-miR-4430, hsa-miR-23b-5p, hsa-miR-4284, hsa-miR-504-3p, hsa-miR-4507, hsa-miR-193b-3p,
hsa-miR-6822-3p, hsa-miR-3135b, hsa-miR-4279, hsa-miR-661, hsa-miR-1913, hsa-miR-4740-3p, hsa-miR-651-5p
